Organism: Homo sapiens
Source: Probes & Drugs

Targets (11):
- FFP: biochemical pActivity 4.7
- L3MBTL1 (L3MBTL histone methyl-lysine binding protein 1): biochemical pActivity 4.4
- ALDH1A1 (aldehyde dehydrogenase 1 family member A1): biochemical pActivity 5.6
- LMNA (lamin A/C): biochemical pActivity 4.95
- AMPC: biochemical pActivity 4.95
- RORC (RAR related orphan receptor C): biochemical pActivity 4.88
- KDM4E (lysine demethylase 4E): biochemical pActivity 4.95
- CAWG_05553: cellular pActivity 4.83
- FBXO3 (F-box protein 3): biochemical pActivity 4.55
- MAPT (microtubule associated protein tau): biochemical pActivity 4.65
- HTT (huntingtin): biochemical pActivity 4.45

Compound: CHEMBL1600203
